negative regulation of monoatomic ion transmembrane transport
Homo sapiens, Gene Ontology annotations

Any process that stops, prevents, or reduces the frequency, rate or extent of the directed movement of ions from one side of a membrane to the other.

Identifier: GO:0034766
Synonyms: down regulation of transmembrane ion transport; down-regulation of transmembrane ion transport; downregulation of transmembrane ion transport; negative regulation of ion membrane transport; negative regulation of transmembrane ion transport
Parent terms: is a negative regulation of transmembrane transport; is a regulation of monoatomic ion transmembrane transport; is a negative regulation of monoatomic ion transport
Regulates: negatively regulates monoatomic ion transmembrane transport
Child terms with annotated genes: negative regulation of ion transmembrane transporter activity (22); negative regulation of anion transmembrane transport (2); negative regulation of cation transmembrane transport (74)
Aspect: biological process
Evidence codes: IEA electronic annotation

Genes annotated directly (3):
- CRBN (cereblon): involved in, IEA
- SLC26A5 (solute carrier family 26 member 5): involved in, IEA
- YWHAQ (tyrosine 3-monooxygenase/tryptophan 5-monooxygenase activation protein theta): involved in, IEA

Further genes annotated to more specific terms (76):
GSTO1, YWHAE, RGS4, CALM3, BIN1, MCUB, MIR26A1, UCP2, NTSR1, CAV1, KCNE5, MIR24-1, GPR35, UBQLN1, TGFB1, CRHR1, PPP3CB, KCNE1, MIR208B, KCNE2, MIR29B1, TLR9, CAMK2D, COMMD1, MIR30D,
CACNA1F, VDAC1, PPP3CA, MIR103A1, EPO, PPP3R1, CALM1, HAMP, ATP1A2, TCAF2, OSR1, PPP3R2, MIR200C, CAV3, KCNH2, FMR1, MIR328, MIR212, AGT, PCSK9, UBR3, PRKCE, MIR208A, CALCA, CBARP,
ISCU, ADAM23, MIR448, STK39, MIR1-1, KCNE3, NOS1, PPP3CC, GOPC, CALM2, TMBIM6, NEDD4, PLN, SESTD1, SLN, FKBP1B, MIR499A, KCNQ1, KCNRG, MMP9, WWP2, NEDD4L, LGI1, ANK3, MIR192,
SLC30A1
